# ONS76

Organism: Homo sapiens
Source: Harmonizome dataset DepMap CRISPR Gene Dependency
Set type: cell line
Association: gene-cell line associations by sensitivity of cell line to gene knockdown
Measurement: relative cell proliferation

Medulloblastoma cell line (Cancer Dependency Map)

Genes (567):
CST2 KIF6 ITGAL CST3 CUL4B MKNK2 VGLL2 ARHGEF1 FKBP4 VWA3A NUB1 DRD4 AKAP8 TRPC3 PDE4A ZBTB46 MAB21L2 LHB MCF2L2 ZNF462 NR2E1 TMEM38B FAM86B2 DRG2 CD226
CRTC1 NFIB SHFL ILRUN BARHL1 C16orf89 SLC6A3 ADAMDEC1 KBTBD7 ADAD2 KLHL32 CLDN15 ATP13A4 CDK20 SLC13A5 LRRC75A RPUSD2 PRLHR ABCB10 PRAMEF2 STARD10 FRRS1L PUDP FOXC2 TBC1D17
GCFC2 FCAMR JADE2 C6orf62 RNASE3 WRAP73 CHRDL1 AXIN1 NAT8 RNASEH2B RGS19 PCDHGB4 ANXA8 MAFK ABHD16A NR4A1 RAB42 CWC27 ZNF862 CNPY4 MARF1 ARPC5L AUH IFNL3 CPA1
HSPB6 C19orf81 TP73 GPR146 TBXAS1 TACR3 VAMP1 CDH4 KPNA7 ADAMTS2 ADRA2B TMEM205 SLC25A42 KRT83 CDH23 ZMIZ2 FAM120A PLCB2 C2orf42 GMFG ZNF671 GSTM2 CALCOCO1 MAP2K3 ZNF526
FOXA2 MAP3K4 NAGS TMEM240 LCMT2 MEOX1 MTHFSD RDH8 CFP SLC2A12 SAGE1 TLE6 PLEKHF1 NKAPL RCN1 GBP2 VWF IL18R1 B3GNT8 FFAR2 MYH11 ATP13A3 CST4 SURF2 SGMS2
NUPR2 LIPM PSG9 PTGES3 SMDT1 GREM2 DUSP3 ADM2 SLC49A4 SLC11A1 CEACAM3 LRRC56 NEUROG3 KIAA1958 USP42 CPNE7 COMT YBX3 OR7C1 TREML4 NETO1 HYAL2 NOSTRIN ZNF106 SLC6A6
SDR9C7 RAPGEF4 DAPK1 KRTAP6-2 FCHO1 EPOR CNBP CIC MMP2 SRXN1 SOX2 RIN1 HOXB3 MICA NRAS GNS ARL10 NEK1 CORO1B SLC2A13 CAPN3 GOLGA7 HOXC9 OLIG3 SLC47A1
PGPEP1L LGALS9C MLN PIANP PTPRD TNFAIP2 CDC14B TSHB CD101 FMNL2 ALOX15 RPS6KB2 MYL7 PCK1 CFAP410 CALHM1 ADGRE2 SLCO4A1 PRPH TCF7 TRPV5 RLN3 DNAAF5 SLC1A4 UGT1A7
RCE1 FREM3 FILIP1 MAPK14 OR13C2 CAPN2 FRMD6 STX10 SLC39A8 CLTCL1 HSPA12A SACK1G OR2Z1 GGTLC1 PTP4A3 KMT2E RAF1 LIPG CTSD UGT8 SPICE1 IFI27L1 ARHGEF40 DYNC2LI1 PSMC3IP
UROC1 REXO5 SOX30 ARRDC3 CYP7B1 COL20A1 PLVAP MUC16 SLC2A14 TMEM91 POPDC1 C15orf62 RBM20 GABPB2 LAIR2 MARK4 TSPAN16 CAMSAP2 KCNC4 MATN3 SLC25A39 GOLM1 U2AF1L4 PTPRZ1 TPMT
ACOT13 CLDN16 GPR176 BAZ2A TSSK6 ZNF775 MSRB1 TUBA4A STAT5A SFT2D3 CNTD1 ERCC4 CA11 TPD52 OTP DGCR6L PHF19 WNT10B PHF13 CTSC OGFR ELOVL2 GAGE12H PANK3 PLXNA4
TMEM63B SOAT2 CYP2F1 CHD6 GPS2 SUSD3 SCAF1 FRMD4A GSN CD9 COLGALT1 HRH3 KCNC2 TET3 S100A12 SLC25A25 CREB3 LEMD3 PTPRB OR5M11 PSMB10 PCDHB5 BAHD1 ZNF785 MAGI1
ZFYVE19 CWF19L1 HILPDA MSL2 RNASE1 ESRRA DRICH1 PDZD9 AGBL3 SRRD ZIM2 NRXN1 UNC13A RFNG DCUN1D3 CCNB1IP1 SGSH ANKRD11 TP63 BCL2L12 FXYD4 FAM219A CYP4F11 OR10H1 CCDC78
MCFD2 PAPPA C3orf62 XAGE5 PGLS MAB21L4 FHIP1B ZNF696 H2BC10 ATG4D USP19 FAM184A DALRD3 FAHD2B CYB561 FBF1 ZNF133 CFAP90 COL21A1 MYL11 XYLT1 ATP8A2 TMEM44 SHC3 EVX2
AMOTL2 SHOC2 CASTOR1 ZNF532 ARHGEF5 SMARCC2 CPA5 DCTPP1 SPMIP9 DNAJC7 ARVCF SIPA1L2 SPTAN1 C9orf40 P3H4 ZCCHC10 SLC35A4 ZNG1A GNB3 MEDAG GPT PSG8 GRAMD2A ANO9 DHX58
PCDH20 HIKESHI KRT32 PLA2G4B DNAJC30 TIAM1 PARD6G CDKL3 TAC4 GORASP1 MORF4L1 SLC29A4 SPATA24 FOXG1 GYG2 TUBG2 ELF4 SUGCT PIWIL3 MAPK1 C6orf52 TENT5B RIPOR1 GREM1 MTDH
HSPA14 LRRC75B BNIPL GUCD1 TSPAN4 DUOXA2 KRT10 LHFPL5 AOC2 TMEM86B AARD ST6GALNAC2 SIKE1 CLEC4G UBXN7 MCHR1 FBXW10B TAGAP PPP1R1A OR2C3 C18orf32 AP3S1 NME4 C19orf38 SFTPA2
ADCY3 SULT1C4 ATXN7L2 SWSAP1 ANKRD52 NEBL ARHGAP1 TM9SF4 SLAMF9 PLAC9 USP4 TMEM145 ACTL7B DHX34 PPM1D IQCN IL17REL NCF1 ADH5 PGBD2 MYH7 ANKHD1 KCNJ13 EPS8L2 ACSS1
TGM2 BMP8B ZDHHC7 ACTA1 EPN3 NR5A1 AASDHPPT ACTL8 FGF11 RNASEH2C PCMTD2 CEP135 TOM1L2 TBC1D1 C1orf56 GH1 OLAH TCF7L1 KCNJ4 MAG ZACN ADORA2A PAQR5 SULF2 CCR9
WNT2 KCNG4 LYPD4 DNAJC21 DDX31 SNAP47 MSL3 CEP152 AKR7A3 WDR93 LARP1B ZP3 AP1G1 ABL2 SHROOM2 FIGLA ANKMY2 TMED1 ERCC1 WDR45 SLC25A16 KLHL14 ARHGAP21 OR2A25 GJB2
IL12RB1 DET1 IL12RB2 RAB15 OR14A16 TMEM134 TAGLN2 RABIF SPEM1 PLEC ANKRD6 IL9 OR8I2 PGAP6 PHLDA1 KIF9 GNL1 INO80E BLOC1S5 SPATA31F1 HLA-F TMSB10 SIX1 BMP6 ESD
BST2 PSME3 CRABP2 FOXS1 VOPP1 SLC12A1 ATP1A3 CIART SLC22A6 EPHX3 SPTBN4 ARHGEF7 PIRT GCAT HVCN1 RTL10 ANKRD34C LRRC34 CRP LTBP3 LRP3 MIIP IFITM2 CYP2S1 ZW10
FOXO3 CST1 MEN1 GPR150 ZNF135 STAB1 S100A16 FGA SP5 NAPSA JAKMIP2 PRKACG KLK8 PROKR1 TMEM59 DVL1 NRBP2

Link: https://depmap.org/portal/cell_line/ACH-000776
